# N-NITROSODIETHYLAMINE

Organism: Homo sapiens
Source: DSigDB
Evidence: text mining of abstracts

Genes named with it (53):
- ABCA1 (ATP binding cassette subfamily A member 1): PMID 21354444, 22728874, 20101389, 22719066, 22719066, 24223741
- ACKR5 (atypical chemokine receptor 5): PMID 24696677, 24339898, 23894334, 21278145, 21133617, 24063282
- AFP (alpha fetoprotein): PMID 22296365, 25069198, 20961645, 23609474, 21741167, 23952741
- ALB (albumin): PMID 23996677, 23160673, 21681821, 24096051, 23175466, 22288304
- ASRGL1 (asparaginase and isoaspartyl peptidase 1): PMID 24772977, 22522397, 23543260, 21157638, 21167192
- BCL2 (BCL2 apoptosis regulator): PMID 22227815, 21850372, 22024081, 21216582, 24060683, 22166570
- BCL2L1 (BCL2 like 1): PMID 21776270, 22393308, 23574010, 21167192, 23391818
- CASP3 (caspase 3): PMID 21167249, 21850372, 23197198, 22948180, 24060683, 19919837
- CDH2 (cadherin 2): PMID 24840851, 24377529, 22094457, 21163286, 21163286, 24523022
- CTNNB1 (catenin beta 1): PMID 24535843, 24874479, 21047994, 23479080, 24242335
- CYGB (cytoglobin): PMID 23523793, 23402856, 20061389, 24060683, 23186213, 22465004
- CYP2B6 (cytochrome P450 family 2 subfamily B member 6): PMID 24772977, 21335546, 20061389, 23158950, 23186213, 22465004
- CYP2C8 (cytochrome P450 family 2 subfamily C member 8): PMID 23184459, 22609492, 20118626, 20118626, 24526811, 23611125
- GGT2P (gamma-glutamyltransferase 2, pseudogene): PMID 20035116, 22040519, 21133617, 21879312, 21189908, 24114697
- GPX1 (glutathione peroxidase 1): PMID 20488852, 24761908, 22775223, 24026428, 20490519, 19904831
- GPX2 (glutathione peroxidase 2): PMID 21203749, 20502879, 22791808, 23665939, 23665940, 24025784
- GYPE (glycophorin E (MNS blood group)): PMID 23494807, 22467020, 21396975, 22687989, 22687991
- HEBP1 (heme binding protein 1): PMID 21389260, 20501860, 22841394, 22873220, 24690765, 22467020
- HMOX1 (heme oxygenase 1): PMID 20498946, 19551842, 24660901, 23183053, 22763741
- HNF4A (hepatocyte nuclear factor 4 alpha): PMID 21735473, 21735473, 23315968, 23315968, 23175466, 23172628
- HYCC1 (hyccin PI4KA lipid kinase complex subunit 1): PMID 22234074, 24901159, 21741167, 22024081, 23996677, 20405173
- IGF2 (insulin like growth factor 2): PMID 23357927, 20122581, 19906067, 24737950, 21372039
- IGFBP1 (insulin like growth factor binding protein 1): PMID 21490289, 24034575, 20302640, 24523022, 24523022, 23183053
- IL6 (interleukin 6): PMID 23609474, 23609474, 21466437, 21302136, 21302136, 22166570
- INS (insulin): PMID 20961645, 19775285, 20302640, 24321741, 21071580, 22279681
- ISYNA1 (inositol-3-phosphate synthase 1): PMID 20501860, 23609474, 23609474, 22841394, 22873220, 21385828
- JUP (junction plakoglobin): PMID 21093092, 20432254, 21047994, 22761897, 24778325
- KRT8 (keratin 8): PMID 21628716, 19796649, 19796649, 20035116, 20101389
- LDHA (lactate dehydrogenase A): PMID 24756331, 23543260, 21157638, 24403733, 23894334, 21585383
- MMP2 (matrix metallopeptidase 2): PMID 21765604, 24476004, 23297566, 21483229, 23172681, 21699905
- MMP9 (matrix metallopeptidase 9): PMID 21681821, 21681821, 21765604, 24476004, 21585383, 21939363
- MYC (MYC proto-oncogene, bHLH transcription factor): PMID 21173431, 21440549, 22094457, 24476004, 21480218, 22319569
- NFKB2 (nuclear factor kappa B subunit 2): PMID 23606879, 22227815, 22841394, 20405173, 22859216, 21554863
- NSG1 (neuronal vesicle trafficking associated 1): PMID 22948180, 21488081, 21503886, 20502879, 21940155, 23783456
- PCNA (proliferating cell nuclear antigen): PMID 19427770, 22293778, 18955295, 23098445, 20118626, 21239733
- POLD4 (DNA polymerase delta 4, accessory subunit): PMID 21488081, 21882255, 23001868, 22719066, 23391818, 22763741
- PPARG (peroxisome proliferator activated receptor gamma): PMID 22579736, 22417609, 24060683, 20512989, 20512989, 23796475
- REXO1L1P (REXO1 like 1, pseudogene): PMID 20488852, 20360939, 20490519, 23870864, 24650251, 24403733
- RNASEH2A (ribonuclease H2 subunit A): PMID 22094457, 21488081, 21354444, 23894334, 23894334, 22728874
- ROS1 (ROS proto-oncogene 1, receptor tyrosine kinase): PMID 20033131, 20351780, 20654725, 22996042, 20100056, 23999088
- SLC17A5 (solute carrier family 17 member 5): PMID 24772977, 23845544, 22456951, 22166570, 22522397, 24756331
- SLC25A20 (solute carrier family 25 member 20): PMID 21391223, 21335546, 22265500, 24863967, 23531792, 22467020
- SLC26A1 (solute carrier family 26 member 1): PMID 21203749, 22465004, 24418717, 22467020, 20101389, 24025784
- SLC7A1 (solute carrier family 7 member 1): PMID 24772977, 24127579, 20488852, 21627363, 20687968, 22456951
- STAT3 (signal transducer and activator of transcription 3): PMID 21684247, 21575863, 24476004, 22911886, 22898879, 21882255
- TAOK1 (TAO kinase 1): PMID 22227815, 20405173, 23894334, 21167192, 21159647, 24522554
- TLR2 (toll like receptor 2): PMID 21335546, 22996042, 24098333, 24098333, 22859216
- TLR4 (toll like receptor 4): PMID 23299825, 23299825, 20803560, 21882255, 23518600
- TNF (tumor necrosis factor): PMID 21421544, 21765604, 20122581, 20351780, 24403733, 21295105
- TP53 (tumor protein p53): PMID 20549103, 22296365, 21167249, 21302176, 21527772, 21850372
- TSC1 (TSC complex subunit 1): PMID 22535637, 19996281, 22728872, 23069657, 19887370, 19931519
- VEGFA (vascular endothelial growth factor A): PMID 22417609, 23710613, 24291100, 20122581, 22425635, 22040519
- XRCC5 (X-ray repair cross complementing 5): PMID 23299825, 23574010, 23518600, 23518600, 23518600, 23518600
